# OVOL2 (ovo like zinc finger 2) (part 3 of 3)

Organism: Homo sapiens
Source: GTRD 20.06
Method: at least one ChIP-seq meta-cluster of the factor in the promoter, -1000 to +100 bp from the transcription start site

Bound genes, continued:
PHF1, PHF19, PHF2, PHF23, PHF5A, PHF8, PHIP, PHKA2, PHKB, PHKG2, PHLDA2, PHLDB1, PHLPP1, PHOSPHO2, PHPT1, PHRF1, PHTF2, PHYKPL, PI4K2A, PIAS1, PICALM, PICART1, PICK1, PIERCE1, PIERCE2,
PIF1, PIGF, PIGG, PIGK, PIGM, PIGN, PIGO, PIGO-AS1, PIGP, PIGS, PIGT, PIGU, PIGW, PIH1D1, PIH1D2, PIK3C2B, PIK3CB, PIK3IP1, PIK3R1, PIK3R2, PIK3R3, PIK3R4, PIM1, PIM2, PIN1,
PIN1-DT, PIN4, PINX1, PIP4K2B, PIP4K2C, PIP4P1, PISD, PITPNA-AS1, PITPNM3, PITX1-AS1, PITX2, PIWIL1, PJVK, PKD1, PKIG, PKMYT1, PKN3, PLA2G15, PLA2G2A, PLA2G4E-AS1, PLA2G6, PLAA, PLAC8, PLBD1, PLCD1,
PLCD3, PLCXD3, PLD3, PLD6, PLEKHA5, PLEKHA8, PLEKHA8P1, PLEKHF2, PLEKHG4, PLEKHG5, PLEKHH2, PLEKHH3, PLEKHM3, PLEKHO2, PLGRKT, PLIN3, PLK2, PLK3, PLLP, PLOD1, PLPBP, PLPP1, PLPP3, PLPP6, PLRG1,
PLS1, PLSCR1, PLSCR4, PLXDC1, PLXNA3, PLXNB1, PLXNC1-AS1, PMAIP1, PMEL, PMF1, PMF1-BGLAP, PMFBP1, PMM1, PMS2, PMS2CL, PMS2P3, PMS2P4, PNKD, PNKP, PNMA2, PNP, PNPLA3, PNPLA6, PNPLA8, PNPO,
PNPT1, PNRC1, PNRC1-DT, POC1A, POC5, POFUT3, POGLUT1, POLA1, POLA2, POLD3, POLDIP2, POLDIP3, POLE, POLE4, POLG, POLG-DT, POLK, POLN, POLQ, POLR1A, POLR1B, POLR1C, POLR1E, POLR1F, POLR1G,
POLR2B, POLR2C, POLR2F, POLR2G, POLR2J4, POLR2M, POLR3B, POLR3C, POLR3D, POLR3E, POLR3F, POLR3G, POM121, POM121L2, POMGNT1, POMK, POMP, POMT1, POMT2, PON3, POP5, POP7, POT1, POU2AF1, POU2F1,
POU3F2, POU6F1, PPA1, PPA2, PPAN, PPAN-P2RY11, PPAT, PPCDC, PPFIA3, PPFIBP1, PPIB, PPIC, PPID, PPIE, PPIG, PPIH, PPIL4, PPIP5K2, PPM1A, PPM1B, PPM1F, PPM1G, PPM1H, PPM1K, PPM1K-DT,
PPOX, PPP1CB, PPP1CC, PPP1R10, PPP1R13L, PPP1R14B, PPP1R16A, PPP1R18, PPP1R2, PPP1R21, PPP1R35, PPP1R37, PPP1R3B, PPP1R7, PPP1R9A, PPP1R9B, PPP2CB, PPP2R1A, PPP2R1B, PPP2R2A, PPP2R2D, PPP2R5A, PPP2R5B, PPP3CB-AS1, PPP4R2,
PPP4R3B, PPP4R3B-DT, PPP6R2, PPP6R3, PPT2, PPT2-EGFL8, PPTC7, PQBP1, PRADC1, PRAG1, PRC1, PRCP, PRDM10, PRDM10-DT, PRDM11, PRDM15, PRDX2, PRDX5, PREB, PRELID2, PRELID3B, PREX2, PRH1, PRH1-PRR4, PRICKLE1,
PRIM1, PRIMPOL, PRKAB2, PRKAR1B, PRKCE, PRKCI, PRKCSH, PRKDC, PRKN, PRKRA, PRLR, PRMT1, PRMT2IP, PRMT3, PROCA1, PROCR, PROM1, PRORSD1P, PROSER1, PRP4K, PRPF18, PRPF19, PRPF31, PRPF38A, PRPF38B,
PRPF39, PRPF39-DT, PRPF4, PRPF40B, PRPF6, PRPF8, PRR11, PRR15, PRR3, PRR4, PRR5, PRR5L, PRRC1, PRRG2, PRRT1, PRRT2, PRRT3-AS1, PRSS12, PRSS16, PRTFDC1, PRTG, PRUNE1, PRXL2AP1, PRXL2C, PSAP,
PSD3, PSD4, PSEN1, PSENEN, PSMA1, PSMA2, PSMA3, PSMA3-AS1, PSMA4, PSMA6, PSMA8, PSMB1, PSMB3, PSMB6, PSMB7, PSMB8, PSMB9, PSMC2, PSMC3IP, PSMD1, PSMD10, PSMD11, PSMD12, PSMD13, PSMD2,
PSMD8, PSME1, PSME2, PSME3, PSME3IP1, PSMF1, PSMG1, PSMG3, PSMG3-AS1, PSMG4, PSPH, PSTK, PTBP1, PTBP2, PTCD1, PTCD2, PTCD3, PTCH1, PTDSS1, PTEN, PTGES2, PTGES2-DT, PTGFRN, PTGR2, PTK2B,
PTOV1, PTP4A2, PTPA, PTPDC1, PTPN12, PTPN13, PTPN14, PTPN21, PTPN4, PTPRA, PTPRF, PTPRG, PTPRK, PTPRN, PTPRZ1, PTRH2, PTRHD1, PTS, PTTG1IP, PTTG2, PUF60, PUM1, PUM2, PUM3, PURPL,
PUS1, PVT1, PWWP3A, PXMP2, PXN-AS1, PXYLP1, PYCR2, PYGL, PYGO2, PYM1, PYROXD1, PYURF, PZP, QARS1, QDPR, QNG1, QPCT, QPCTL, QSOX1, QTGAL, QTRT2, R3HCC1, R3HDM2, R3HDML-AS1, RAB10,
RAB11A, RAB11B, RAB11FIP2, RAB11FIP3, RAB11FIP4, RAB14, RAB17, RAB17-DT, RAB21, RAB23, RAB25, RAB26, RAB27A, RAB29, RAB2A, RAB2B, RAB30, RAB30-DT, RAB33B, RAB35, RAB35-AS1, RAB37, RAB3A, RAB3D, RAB3GAP2,
RAB40C, RAB4A-AS1, RAB4B, RAB5B, RAB5C, RAB5IF, RAB8A, RAB9A, RABEP2, RABEPK, RABGAP1L, RABGAP1L-DT, RABGEF1, RABGGTA, RABIF, RABL3, RABL6, RACGAP1, RAD17, RAD23A, RAD51, RAD51-AS1, RAD51C, RAD51D, RAD52,
RAD54B, RAD54L, RAD9A, RAET1L, RAF1, RAG1, RAI1, RALA, RALGAPA1, RALGAPA2, RALGDS, RAMAC, RANBP1, RANBP10, RANBP2, RANBP3, RANBP3-DT, RANGAP1, RAP1GDS1, RAPGEF1, RAPGEF3, RAPGEF4, RAPGEF4-AS1, RAPGEFL1, RARG,
RARS2, RASA1, RASAL2, RASAL2-AS1, RASGRP2, RASL11A, RASSF1, RASSF3, RASSF3-AS1, RASSF4, RASSF6, RASSF7, RAVER1, RB1, RB1-DT, RBBP5, RBCK1, RBFA, RBFOX2, RBIS, RBKS, RBL2, RBM12, RBM12B, RBM12B-DT,
RBM14, RBM14-RBM4, RBM15, RBM15-AS1, RBM15B, RBM18, RBM22, RBM23, RBM24, RBM26, RBM26-AS1, RBM27, RBM27-POU4F3, RBM28, RBM39, RBM45, RBM47, RBM5, RBM7, RBMXL1, RBPJL, RBSN, RBX1, RC3H1, RC3H1-DT,
RCAN1, RCBTB2, RCC1, RCC1L, RCCD1, RCE1, RCHY1, RCL1, RCOR1, RCOR3, RDH10, RDM1, RDM1P5, RECQL, RECQL4, RECQL5, REEP4, REEP5, REG4, RELA, RELCH, RELL2, REN, REPIN1, REPS1,
RER1, RERE, RESF1, RETREG2, RETREG3, RETSAT, REV3L, REX1BD, REXO1, REXO5, RFC1, RFC2, RFT1, RFX1, RFX2, RFX5, RFX5-AS1, RGS12, RGS2, RGS9, RGS9BP, RHBDD3, RHEBL1, RHOC, RHOF,
RHOG, RHOQ, RHOT1, RHPN1, RHPN1-AS1, RIBC1, RIC1, RIMKLB, RIMOC1, RIN1, RIN2, RIOK3, RIOK3P1, RIOX2, RIPK1, RIT1, RLF, RLIG1, RMDN1, RMDN2, RMDN3, RMP24, RMP64, RMRP, RN7SK,
RN7SKP128, RN7SKP175, RN7SKP193, RN7SKP81, RN7SL181P, RN7SL2, RN7SL334P, RN7SL346P, RN7SL521P, RN7SL587P, RN7SL832P, RNA5SP150, RNA5SP162, RNA5SP21, RNASE4, RNASEH2A, RNASEK, RNASEK-C17orf49, RNASET2, RND3, RNF10, RNF103, RNF103-CHMP3, RNF113A, RNF115,
RNF122, RNF123, RNF126, RNF13, RNF130, RNF138, RNF139, RNF139-DT, RNF14, RNF141, RNF144A, RNF145, RNF146, RNF168, RNF181, RNF185, RNF186-AS1, RNF187, RNF19A, RNF213, RNF213-AS1, RNF215, RNF216, RNF216P1, RNF220,
RNF25, RNF31, RNF38, RNF4, RNF40, RNF41, RNF44, RNF5, RNF6, RNF7, RNFT2, RNGTT, RNH1, RNMT, RNU1-1, RNU1-134P, RNU1-44P, RNU11, RNU12, RNU4-13P, RNU4ATAC, RNU5A-1, RNU5D-1, RNU5E-4P, RNU5E-6P,
RNU5F-1, RNU6-1, RNU6-2, RNU6-450P, RNU6-552P, RNU6-753P, RNU6-809P, RNU6-9, RNU6-956P, RNU6ATAC, RNU7-119P, RNU7-196P, RNU7-27P, RNU7-34P, RNU7-90P, RNVU1-19, RNVU1-22, RNVU1-31, RNVU1-7, RO60, ROCK1, ROGDI, ROMO1, ROR1, RORA-AS1,
RPA2, RPAIN, RPAP2, RPAP3, RPF1, RPF2, RPGR, RPH3AL, RPL10, RPL11, RPL13A, RPL14, RPL18A, RPL19, RPL21, RPL21P107, RPL21P57, RPL22, RPL22L1, RPL23, RPL23AP66, RPL23AP79, RPL24, RPL26, RPL26L1,
RPL26L1-AS1, RPL27, RPL27A, RPL28, RPL29, RPL3, RPL32P3, RPL35, RPL35A, RPL35AP12, RPL36A, RPL36A-HNRNPH2, RPL36AL, RPL37, RPL37A, RPL37A-DT, RPL39L, RPL4, RPL41, RPL5, RPL5P28, RPL6, RPL7, RPL7A, RPL7AP63,
RPL7L1, RPL7L1P8, RPL8, RPL9, RPLP0, RPLP1P3, RPN1, RPN2, RPP14, RPP38-DT, RPPH1, RPRD1A, RPRD1B, RPRD2, RPS11, RPS12, RPS13, RPS14, RPS15, RPS15A, RPS16, RPS18, RPS19, RPS2, RPS20,
RPS21, RPS21-DT, RPS23, RPS25, RPS26, RPS27, RPS27L, RPS27P22, RPS28, RPS29, RPS2P21, RPS3, RPS4X, RPS4XP8, RPS5, RPS6, RPS6KA1, RPS6KA2, RPS6P3, RPS8, RPS9, RPSA, RPTOR, RPUSD2, RPUSD3,
RRAGA, RRAGC, RRAGC-DT, RRBP1, RRM2, RRP1, RRP8, RRS1, RRS1-DT, RSAD2, RSBN1, RSBN1L, RSF1, RSL1D1, RSL24D1, RSPH3, RSPRY1, RSRC1, RSRC2, RSU1, RTEL1, RTEL1-TNFRSF6B, RTF1, RTF2, RTKN,
RTN3, RTN4, RTRAF, RUBCN, RUFY2, RUFY4, RUNDC3B, RUSF1, RUSF1-DT, RUVBL1, RUVBL2, RWDD1, RWDD2B, RWDD4, RXFP4, RYK, S100A11, S100A14, S100A16, S100A2, S100A6, S1PR1, SAAL1, SAC3D1, SACK1B,
SACK1D, SACM1L, SAE1, SAMD12, SAMM50, SAP18, SAP30, SAP30-DT, SAP30BP, SAR1A, SAR1B, SARAF, SARNP, SARS2, SART1, SART3, SAT1, SAT1-DT, SAT2, SATB2, SATB2-AS1, SAXO1, SAXO2, SBDS, SBF2,
SBK1, SBNO2, SCAMP1, SCAMP3, SCAMP4, SCAMP5, SCAP, SCAPER, SCARA5, SCARB1, SCARNA22, SCD5, SCIN, SCIRT, SCLT1, SCML1, SCN7A, SCNN1A, SCOC, SCP2, SCRN3, SDAD1, SDAD1P1, SDC1, SDCBP,
SDCBP2, SDCCAG8, SDE2, SDF2, SDF4, SDHAF1, SDHAF2, SDR39U1, SEC11A, SEC11C, SEC1P, SEC22A, SEC22C, SEC23A, SEC23B, SEC23IP, SEC24A, SEC24C, SEC31A, SEC61B, SEC62, SEC63, SECISBP2, SECISBP2L, SEH1L,
SEL1L, SEL1L2, SEL1L3, SELENOF, SELENOM, SELENOOLP, SEMA3F, SEMA3G, SEMA4B, SEMA4C, SENP3, SENP6, SENP8, SEPTIN10, SEPTIN11, SEPTIN2, SEPTIN5, SEPTIN7, SEPTIN7-DT, SEPTIN8, SERAC1, SERGEF, SERHL2, SERP1, SERPINB5,
SERPINB6, SERTAD1, SERTAD2, SERTAD3, SERTAD3-AS1, SESN1, SESN3, SET, SETD1A, SETD1B, SETD3, SETD4, SETD6, SETD9, SETDB1, SF3A3, SF3B2, SF3B4, SF3B5, SFI1, SFN, SFPQ, SFR1, SFSWAP, SFT2D1,
SFT2D3, SFXN4, SFXN5, SGK3, SGMS2, SGO1, SGO2, SGPL1, SGSH, SGSM3, SGTA, SGTB, SH2B1, SH2B3, SH2D2A, SH2D3A, SH2D6, SH3BGRL3, SH3BP1, SH3BP5L, SH3D19, SH3PXD2B, SH3RF2, SH3YL1, SHARPIN,
SHBG, SHC1, SHC4, SHCBP1, SHH, SHLD3, SHOC2, SIAH1, SIAH2, SIDT2, SIGIRR, SIGMAR1, SIK3, SIKE1, SIL1, SIM2, SIN3A, SIPA1L3, SIRAL2, SIRT1, SIRT2, SIRT3, SIRT4, SIRT6, SIVA1,
SIX4, SIX5, SKA2, SKIC2, SKIC8, SKIDA1, SKP2, SLC11A2, SLC15A4, SLC16A10, SLC16A3, SLC16A5, SLC17A3, SLC17A7, SLC18B1, SLC19A1, SLC19A2, SLC19A3, SLC1A5, SLC20A1, SLC22A23, SLC24A1, SLC25A12, SLC25A13, SLC25A15,
SLC25A16, SLC25A21, SLC25A25, SLC25A26, SLC25A29, SLC25A3, SLC25A32, SLC25A38, SLC25A39, SLC25A40, SLC25A42, SLC25A45, SLC25A46, SLC25A53, SLC25A6, SLC26A11, SLC26A2, SLC26A6, SLC27A2, SLC27A3, SLC27A5, SLC28A2-AS1, SLC2A1, SLC2A1-DT, SLC2A11,
SLC2A8, SLC30A1, SLC30A10, SLC30A6, SLC30A6-DT, SLC30A7, SLC30A9, SLC31A1, SLC33A2, SLC35A2, SLC35A4, SLC35B1, SLC35B3, SLC35B4, SLC35D1, SLC35D4, SLC35E1, SLC35E3, SLC35E4, SLC35F5, SLC35H1, SLC36A4, SLC37A3, SLC38A2, SLC38A2-AS1,
SLC38A6, SLC38A9, SLC39A1, SLC39A10, SLC39A13, SLC39A7, SLC39A8, SLC3A2, SLC41A1, SLC43A2, SLC44A1, SLC4A11, SLC4A1AP, SLC4A7, SLC4A8, SLC52A2, SLC5A6, SLC60A2, SLC60A2-DT, SLC67A2, SLC6A6, SLC71A1, SLC71A2, SLC7A2-IT1, SLC7A6,
SLC8B1, SLC9A1, SLC9A8, SLC9B2, SLCO2B1, SLCO4A1, SLF1, SLIRP, SLMAP, SLPI, SLTM, SLX9, SMAD2, SMAD3, SMAD3-AS1, SMAD6, SMAD7, SMAP2, SMARCA2, SMARCAL1, SMARCB1, SMARCC1, SMARCC2, SMARCD2, SMARCE1,
SMC1A, SMC4, SMC5, SMCO4, SMG1, SMG1P1, SMG1P5, SMG6, SMG8, SMIM13, SMIM14, SMIM14-DT, SMIM15, SMIM20, SMIM26, SMIM30, SMIM7, SMKR1, SMNDC1, SMOX, SMPD4, SMPD4BP, SMTN, SMU1, SMYD5,
SNAP23, SNAP47, SNAPC2, SNAPC3, SNAPC5, SNAPIN, SNCAIP-AS3, SND1, SNHG10, SNHG11, SNHG12, SNHG15, SNHG16, SNHG21, SNHG5, SNHG8, SNORA13, SNORA14B, SNORA16A, SNORA21, SNORA24, SNORA24B, SNORA3A, SNORA57, SNORA78,
SNORD101, SNORD12C, SNORD13, SNORD15A, SNORD1C, SNORD46, SNORD54, SNORD55, SNORD63, SNORD84, SNRNP25, SNRNP27, SNRPA1, SNRPA1-DT, SNRPB, SNRPB2, SNRPD1, SNRPD2, SNRPD3, SNRPE, SNRPG, SNTB1, SNU13, SNX1, SNX10-AS1,
SNX11, SNX13, SNX14, SNX15, SNX16, SNX17, SNX19, SNX3, SNX5, SNX6, SNX8, SOBP, SOCS2, SOCS3, SOCS4, SOCS5, SOCS7, SOD2, SORBS3, SORT1, SOS1, SOWAHC, SOWAHD, SOX5, SOX6,
SOX9, SOX9-AS1, SP1, SP110, SP140L, SP7, SP8, SPA17, SPACA5, SPAG4, SPAG5, SPAG7, SPARCL1, SPATA1, SPATA13, SPATA17, SPATA18, SPATA2, SPATA20, SPATA24, SPATA33, SPATA4, SPATA7, SPATS2, SPATS2L,
SPC24, SPCS1, SPCS2, SPECC1, SPECC1-DT, SPEF2, SPICE1, SPIN2B, SPINDOC, SPINK4, SPINT1, SPINT1-AS1, SPMIP11, SPNS1, SPOP, SPPL2B, SPPL3, SPRED1, SPRED2, SPRING1, SPRTN, SPRY2, SPRY4, SPRYD3, SPSB3,
SPSB4, SPTA1, SPTLC1, SPTLC2, SQLE, SQLE-DT, SQOR, SQSTM1, SRA1, SRCIN1, SRD5A3-AS1, SREK1, SRF, SRGAP1, SRGAP3, SRI, SRP14, SRP14-DT, SRP19, SRP54, SRPK1, SRPRA, SRR, SRRM1, SRRM2,
SRRM2-AS1, SRRM3, SRRM5, SRSF1, SRSF11, SRSF2, SRSF4, SRSF5, SRSF6, SRSF9, SSC4D, SSH2, SSNA1, SSR1, SSR3, SSR4, SSTR5, SSTR5-AS1, SSU72, SSU72-AS1, ST3GAL2, ST3GAL3, ST6GAL2, ST6GALNAC2, ST8SIA1,
STAG1, STAG1-DT, STAG3L3, STAG3L5P, STAM, STAM-DT, STAM2, STAMBP, STAP2, STARD10, STARD13, STARD3NL, STARD4, STARD5, STARD6, STARD7, STAT1, STAT2, STAT3, STAT4-AS1, STAT5A, STAU2, STC2, STEAP1, STEAP2,
STEAP2-AS1, STIL, STIM1, STIM2, STIM2-AS1, STIP1, STK11IP, STK16, STK17B, STK35, STK36, STK4, STK4-DT, STMN1, STMN3, STMP1, STN1, STPG1, STPG2, STRADB, STRBP, STRIP2, STRN, STRN3, STT3B,
STX11, STX12, STX18, STX18-AS1, STX3, STX5, STX5-DT, STX7, STXBP3, STXBP4, STYK1, STYXL1, SUB1, SUCLA2, SUCLA2-AS1, SUCLG2, SUCLG2-DT, SUCO, SUGCT, SUGP1, SUGP2, SUGT1P3, SULT1A1, SULT6B1, SUN1,
SUPT3H, SUPT5H, SUPT6H, SUPT7L, SUPV3L1, SURF1, SURF2, SUSD1, SUV39H1, SUV39H2, SVIL, SWI5, SWT1, SYAP1, SYCE1L, SYCE2, SYCE3, SYF2, SYMPK, SYN2, SYNCRIP, SYNGAP1, SYNPR, SYNRG, SYPL1,
SYT1, SZRD1, SZT2, TAB1, TACC2, TACO1, TADA2A, TADA3, TAF10, TAF12, TAF13, TAF1A, TAF1A-AS1, TAF1B, TAF1D, TAF2, TAF3, TAF4B, TAF5, TAF6L, TAF9, TAGAP-AS1, TAGLN2, TALDO1, TAMM41,
TANC1, TANK, TAOK3, TAP1, TAP2, TARBP2, TARDBP, TARS2, TARS3, TAS1R1, TASOR, TASP1, TAT-AS1, TATDN1, TAX1BP3, TBC1D13, TBC1D14, TBC1D16, TBC1D17, TBC1D19, TBC1D22A, TBC1D22B, TBC1D23, TBC1D25, TBC1D5,
TBC1D8B, TBCCD1, TBCK, TBK1, TBL1X, TBL1XR1, TBL2, TBL3, TBP, TBX1, TBXAS1, TC2N, TCEA1, TCEANC, TCEANC2, TCERG1, TCF12, TCF19, TCF3, TCF7L2, TCHP, TCIRG1, TCN1, TCP11L2, TCTN3,
TDP2, TDRD3, TDRKH, TDRKH-AS1, TEAD4, TECPR2, TEDC1, TEFM, TELO2, TEN1, TEN1-CDK3, TENT5A, TENT5C-DT, TEPSIN, TERF2, TEX10, TEX14, TEX2, TEX264, TEX30, TEX9, TFAP2A, TFAP4, TFB1M, TFB2M,
TFCP2, TFDP1, TFG, TFPT, TGFA, TGFBR3L, TGIF1, TGS1, THADA, THAP1, THAP10, THAP12, THAP5, THAP6, THAP7, THAP7-AS1, THAP8, THAP9, THAP9-AS1, THBS3, THBS4, THEM4, THEM6, THG1L, THOC1,
THOC2, THOC5, THOC6, THRAP3, THTPA, THUMPD1, THUMPD2, THUMPD3, TICAM1, TIGD1, TIGD2, TIGD6, TIMCC, TIMM10, TIMM10B, TIMM17B, TIMM22, TIMM23B, TIMM44, TIMM50, TIMM8A, TIMM9, TIMMDC1, TIPIN, TJAP1,
TJP1, TJP2, TJP3, TK1, TK2, TKFC, TLCD1, TLCD3B, TLE1, TLE3, TLE6, TLL2, TLN1, TLNRD1, TLR5, TM2D1, TM2D2, TM2D3, TM4SF5, TM7SF3, TM9SF1, TM9SF2, TM9SF4, TMA7, TMBIM4,
TMBIM6, TMC5-AS1, TMC7, TMCC1, TMCO1, TMCO6, TMED10, TMED2, TMED3, TMED5, TMED8, TMEM101, TMEM102, TMEM105, TMEM106C, TMEM11, TMEM11-DT, TMEM126A, TMEM127, TMEM128, TMEM131, TMEM141, TMEM147, TMEM147-AS1, TMEM14A,
TMEM14B, TMEM14B-DT, TMEM165, TMEM167A, TMEM167B, TMEM167B-DT, TMEM170A, TMEM176A, TMEM179B, TMEM182, TMEM183A, TMEM184A, TMEM184C, TMEM185B, TMEM191A, TMEM198, TMEM205, TMEM208, TMEM216, TMEM217, TMEM219, TMEM222, TMEM232, TMEM234, TMEM237,
TMEM238L, TMEM242, TMEM243, TMEM245, TMEM248, TMEM250, TMEM258, TMEM259, TMEM260, TMEM33, TMEM35B, TMEM38A, TMEM39A, TMEM41A, TMEM41B, TMEM43, TMEM50B, TMEM52, TMEM59, TMEM60, TMEM62, TMEM63A, TMEM65, TMEM67, TMEM69,
TMEM70, TMEM80, TMEM91, TMEM97, TMEM9B, TMOD3, TMPO-AS1, TMPRSS11B, TMPRSS4, TMSB4X, TMSB4Y, TMT1A, TMUB1, TMUB2, TMX1, TMX3, TNFAIP3, TNFRSF19, TNFSF10, TNFSF9, TNIP1, TNK2, TNKS, TNKS2-DT, TNPO1,
TNRC6B, TNRC6C-AS1, TNS2-AS1, TOB1, TOB1-AS1, TOE1, TOLLIP, TOM1L1, TOMM20, TOMM22, TOMM34, TOP1, TOP1MT, TOP2B, TOPORS, TOR1A, TOR3A, TOX4, TP53, TP53BP2, TP53RK, TP53TG1, TP53TG5, TPCN1, TPCN2,
TPD52L1, TPD52L2, TPGS1, TPGS2, TPK1, TPM1, TPM2, TPMT, TPRN, TPST1, TPX2, TRA2B, TRADD, TRAF2, TRAF3IP2-AS1, TRAF4, TRAFD1, TRAIP, TRAJ16, TRAK1, TRAK2, TRAM1, TRAP1, TRAPPC1, TRAPPC11,
TRAPPC13, TRAPPC14, TRAPPC2, TRAPPC4, TRAPPC5, TRAPPC6B, TRAPPC9, TRBV14, TRDMT1, TRGV7, TRIM13, TRIM21, TRIM23, TRIM24, TRIM29, TRIM35, TRIM36, TRIM37, TRIM43CP, TRIM45, TRIM46, TRIM47, TRIM5, TRIM51FP, TRIM7,
TRIM8, TRIM9, TRIO, TRIP10, TRIP12, TRIR, TRIT1, TRMT10A, TRMT10C, TRMT11, TRMT112, TRMT13, TRMT1L, TRMT2A, TRMT44, TRMT5, TRMT61A, TRMT61B, TRNAU1AP, TRPC7-AS1, TRPM4, TRPT1, TRPV2, TRUB2, TSC1,
TSC22D1, TSC22D1-AS1, TSC22D2, TSEN2, TSFM, TSGA10, TSLIG2, TSLIG3B, TSLIG3C, TSNAXIP1, TSPAN1, TSPAN12, TSPAN13, TSPAN3, TSPAN31, TSPAN5, TSPAN7, TSSC4, TTC14, TTC14-DT, TTC19, TTC22, TTC23L-AS1, TTC28-AS1, TTC3,
TTC31, TTC32, TTC38, TTC4, TTC41P, TTC5, TTC6, TTC9, TTC9-DT, TTC9C, TTF2, TTI1, TTI2, TTK, TTL, TTLL1, TTLL7, TTPAL, TUBA4A, TUBB, TUBB4B, TUBG1, TUBGCP3, TUBGCP6, TUFM,
TUFT1, TUT1, TUT4, TUT7, TVP23B, TWF1, TWSG1, TXLNA, TXNDC11, TXNDC15, TXNDC16, TXNDC17, TXNL1, TXNL4A, TXNRD1, TYK2, TYMS, TYSND1, TYW1, TYW3, TYW5, TZMP1, U2AF1L4, U2AF2, U91324.1,
UACA, UAP1, UBA1, UBA2, UBA52, UBAP2L, UBASH3B, UBB, UBC, UBE2A, UBE2D2, UBE2D3, UBE2G1, UBE2I, UBE2J2, UBE2M, UBE2N, UBE2Q1, UBE2Q2, UBE2Q2P1, UBE2S, UBE2W, UBE2Z, UBE3A, UBE3C,
UBE4A, UBE4B, UBFD1, UBIAD1, UBL5, UBL7, UBL7-DT, UBN1, UBN2, UBOX5, UBQLN1, UBQLN1-AS1, UBR1, UBR2, UBR4, UBR7, UBXN1, UBXN2B, UBXN4, UBXN7, UBXN8, UCHL5, UCP2, UEVLD, UFC1,
UFD1, UFD1-AS1, UFL1, UFSP1, UFSP2, UGGT1, UGGT2, UGP2, UGT1A4, UGT1A6, UGT8, UHRF2, UIMC1, ULBP1, ULK3, UNC119, UNC119B, UNC13B, UNC45A, UNC50, UNG, UNKL, UNKL-AS1, UPF2, UPF3B,
UPK1A, UPP1, UQCC1, UQCC2, UQCC5, UQCR10, UQCR11, UQCRB, UQCRB-AS1, UQCRC1, UQCRH, UQCRQ, URGCP, URM1, UROD, USE1, USF1, USF3, USH1C, USP1, USP11, USP12, USP16, USP19, USP20,
USP21, USP22, USP24, USP28, USP3, USP32, USP33, USP34, USP34-DT, USP4, USP40, USP42, USP43, USP45, USP47, USP48, USP49, USP53, USP54, USP7, USP8, USPL1, UTP15, UTP18, UTP23,
UTP6, UVRAG, UXS1, UXT, VAC14, VAMP4, VAMP8, VAPA, VAPB, VCF1, VCF2, VCP, VCPKMT, VEGFA, VEZT, VGLL4, VILL, VIM, VIPAS39, VIRMA, VIRMA-DT, VKORC1, VMA12, VMA22, VMAC,
VMP1, VN1R71P, VPS13B, VPS13B-DT, VPS26B, VPS26C, VPS28, VPS33A, VPS35L, VPS37A, VPS37B, VPS37C, VPS39, VPS41, VPS4B, VPS51, VPS52, VPS72, VPS8, VRK2, VRK3, VSIG10, VSNL1, VTA1, VTI1A,
VTRNA1-1, VWA3B, WAC, WAPL, WAPL-DT, WARS1, WARS2, WASF1, WASF2, WASHC2A, WBP1, WBP2, WBP4, WDCP, WDFY1, WDFY2, WDHD1, WDPCP, WDR11, WDR11-DT, WDR12, WDR13, WDR19, WDR20, WDR25,
WDR27, WDR3, WDR31, WDR35, WDR4, WDR41, WDR43, WDR45B, WDR47, WDR5, WDR53, WDR54, WDR55, WDR59, WDR7, WDR70, WDR73, WDR76, WDR81, WDR83, WDR83OS, WDR87, WDR93, WDTC1, WEE1,
WFDC3, WFS1, WHAMM, WHSC1L2P, WIPF2, WIPI1, WIPI2, WNK2, WNK4, WNT1, WRAP53, WSB2, WTAP, WWOX, XBP1, XDH, XKR9, XPNPEP1, XPO1, XPO6, XPOT, XPOTP1, XRCC2, XRCC3, XRCC4,
XRCC5, XRCC6, XRN2, XRRA1, XXYLT1, XYLB, YAP1, YARS2, YBEY, YBX2, YBX3, YIPF3, YIPF5, YIPF6, YIPF7, YJU2B, YKT6, YOD1, YPEL2, YPEL5, YTHDC2, YTHDF1, YTHDF2, YTHDF3, YWHAB,
YWHAH, YWHAQ, YWHAZ, Y_RNA, Z93241.1, Z93930.2, Z95114.4, Z98752.4, Z99572.1, ZAR1L, ZBED11, ZBED6, ZBED8L, ZBTB1, ZBTB11, ZBTB11-AS1, ZBTB14, ZBTB17, ZBTB21, ZBTB22, ZBTB25, ZBTB3, ZBTB35, ZBTB37, ZBTB43,
ZBTB45, ZBTB6, ZBTB7C, ZBTB9, ZC2HC1A, ZC2HC1C, ZC3H10, ZC3H11A, ZC3H12A, ZC3H13, ZC3H14, ZC3H15, ZC3H3, ZC3H6, ZC3H7A, ZC3H8, ZC3HAV1, ZC3HAV1L, ZCCHC2, ZCCHC4, ZCCHC8, ZCCHC9, ZDHHC16, ZDHHC17, ZDHHC5,
ZDHHC6, ZDHHC7, ZEB1, ZEB1-AS1, ZFAND1, ZFAND2A, ZFAND2A-DT, ZFAND4, ZFAND5, ZFAND6, ZFAS1, ZFAT, ZFHX2, ZFHX3, ZFP1, ZFP36, ZFP36L1, ZFP64, ZFTRAF1, ZFYVE1, ZFYVE16, ZFYVE27, ZGPAT, ZGRF1, ZHX1,
ZHX1-C8orf76, ZKSCAN1, ZKSCAN5, ZMAT1, ZMAT2, ZMAT5, ZMPSTE24, ZMYM1, ZMYM2, ZMYM4, ZMYM5, ZMYM6, ZNF106, ZNF133, ZNF136, ZNF14, ZNF143, ZNF143-AS1, ZNF160, ZNF174, ZNF180, ZNF182, ZNF184, ZNF189, ZNF19,
ZNF195, ZNF2, ZNF200, ZNF205, ZNF207, ZNF212, ZNF213, ZNF213-AS1, ZNF215, ZNF217, ZNF226, ZNF229, ZNF23, ZNF232, ZNF232-AS1, ZNF24, ZNF248, ZNF25, ZNF25-DT, ZNF250, ZNF26, ZNF263, ZNF274, ZNF280D, ZNF281,
ZNF282, ZNF292, ZNF302, ZNF326, ZNF337-AS1, ZNF33A, ZNF33B, ZNF343, ZNF35, ZNF354B, ZNF367, ZNF383, ZNF391, ZNF395, ZNF398, ZNF408, ZNF41, ZNF410, ZNF425, ZNF426, ZNF426-DT, ZNF428, ZNF436, ZNF436-AS1, ZNF440,
ZNF441, ZNF444, ZNF445, ZNF446, ZNF451, ZNF473, ZNF48, ZNF484, ZNF487, ZNF490, ZNF501, ZNF502, ZNF503-AS1, ZNF507, ZNF514, ZNF524, ZNF526, ZNF554, ZNF555, ZNF558, ZNF563, ZNF564, ZNF57, ZNF576, ZNF580,
ZNF581, ZNF585B, ZNF593, ZNF594, ZNF594-DT, ZNF608, ZNF611, ZNF613, ZNF616, ZNF619, ZNF620, ZNF621, ZNF622, ZNF623, ZNF624, ZNF627, ZNF629, ZNF639, ZNF644, ZNF654, ZNF672, ZNF674, ZNF674-AS1, ZNF684, ZNF695,
ZNF696, ZNF700, ZNF701, ZNF706, ZNF709, ZNF717, ZNF721, ZNF740, ZNF747, ZNF747-DT, ZNF76, ZNF764, ZNF768, ZNF771, ZNF774, ZNF775, ZNF778, ZNF785, ZNF786, ZNF787, ZNF789, ZNF79, ZNF799, ZNF80, ZNF800,
ZNF816, ZNF816-ZNF321P, ZNF823, ZNF827, ZNF83, ZNF830, ZNF839, ZNF843, ZNF862, ZNF865, ZNF92, ZNFX1, ZNHIT3, ZNHIT6, ZNRF1, ZNRF2, ZP3, ZRSR2, ZSCAN10, ZSCAN16, ZSCAN16-AS1, ZSCAN20, ZSCAN21, ZSCAN25, ZSCAN29,
ZSCAN31, ZSCAN32, ZSCAN9, ZSWIM1, ZSWIM3, ZSWIM4, ZSWIM6, ZSWIM7, ZWILCH, ZWINT
